# protein kinase binding (GO:0019901)

Organism: Caenorhabditis elegans
Source: WormEnrichr library GO Molecular Function 2018
Set type: genes annotated to a Gene Ontology molecular function

Genes (124):
- aakb-1 (5'-AMP-activated protein kinase subunit beta-1)
- aakb-2 (Association with the SNF1 complex (ASC) domain-containing protein)
- aap-1 (SH2 domain-containing protein)
- abi-1 (SH3 domain-containing protein)
- atf-7 (Transcription factor atf-7)
- atg-13 (Autophagy-related protein 13 homolog)
- axl-1 (Axin-like protein 1)
- B0252.1 (Protein kinase domain-containing protein)
- C09G1.4 (uncharacterized protein)
- cam-1 (Tyrosine-protein kinase receptor cam-1)
- cdc-42 (Cell division control protein 42 homolog)
- cdc-48.3 (ATPase family protein 2 homolog)
- cdf-1 (Cation diffusion facilitator family protein 1;Zinc transporter 1)
- cdk-1 (Cyclin-dependent kinase 1)
- chw-1 (CHp/Wrch Rho-like protein homolog)
- cks-1 (Cyclin-dependent kinases regulatory subunit)
- crp-1 (Cdc-42 Related Protein)
- cya-1 (G2/mitotic-specific cyclin-A1)
- cya-2 (Cyclin-like domain-containing protein)
- cyb-1 (G2/mitotic-specific cyclin-B1)
- cyb-2.1 (G2/mitotic-specific cyclin-B)
- cyb-2.2 (Cyclin N-terminal domain-containing protein)
- cyb-3 (G2/mitotic-specific cyclin-B3)
- cyd-1 (G1/S-specific cyclin-D)
- cye-1 (G1/S-specific cyclin-E)
- daf-2 (Insulin-like receptor subunit beta;Protein kinase domain-containing protein;receptor protein-tyrosine kinase)
- egg-4 (Inactive protein-tyrosine phosphatase egg-4)
- egg-5 (Inactive protein-tyrosine phosphatase egg-5)
- egl-15 (Myoblast growth factor receptor egl-15;receptor protein-tyrosine kinase)
- egl-2 (Potassium voltage-gated channel protein eag)
- epg-7 (Autophagy-related protein 11 C-terminal domain-containing protein)
- epg-9 (Autophagy-related protein 101)
- F09A5.2 (Putative tyrosine-protein kinase F09A5.2)
- F09G2.1 (Protein kinase domain-containing protein)
- F11E6.8 (Protein kinase domain-containing protein;Serine-threonine/tyrosine-protein kinase catalytic domain-containing protein)
- F37A4.2 (PRKRIP1 family protein)
- F59F5.3 (Protein kinase domain-containing protein)
- flor-1 (Protein kinase domain-containing protein)
- fos-1 (Transcription factor fos-1)
- gck-1 (Germinal center kinase 1;non-specific serine/threonine protein kinase)
- gck-3 (Germinal center kinase 3)
- gldi-4 (ZZ-type domain-containing protein)
- glh-1 (ATP-dependent RNA helicase glh-1)
- glh-2 (ATP-dependent RNA helicase glh-2)
- glh-3 (ATP-dependent RNA helicase glh-3)
- glh-4 (ATP-dependent RNA helicase glh-4)
- goa-1 (Guanine nucleotide-binding protein G(o) subunit alpha)
- gsy-1 (Glycogen)
- hmp-2 (Armadillo/beta-catenin-like repeat protein;Beta-catenin-like protein hmp-2)
- kin-15 (Receptor-like tyrosine-protein kinase kin-15;receptor protein-tyrosine kinase)
- kin-16 (Receptor-like tyrosine-protein kinase kin-16)
- kin-23 (pseudo)
- kin-30 (Protein kinase domain-containing protein)
- kin-36 (Protein kinase domain-containing protein)
- kin-9 (Protein kinase domain-containing protein)
- let-23 (Receptor tyrosine-protein kinase let-23;receptor protein-tyrosine kinase)
- let-60 (Ras protein let-60)
- let-756 (Protein let-756)
- lin-18 (Inactive tyrosine-protein kinase RYK)
- mak-1 (MAP kinase-activated protein kinase mak-1)
- mak-2 (MAP kinase-activated protein kinase mak-2)
- max-2 (Serine/threonine-protein kinase max-2;non-specific serine/threonine protein kinase)
- mdf-1 (uncharacterized protein)
- mel-26 (Protein maternal effect lethal 26;Protein roadkill)
- mex-5 (Zinc finger protein mex-5)
- mex-6 (Zinc finger protein mex-6)
- mig-2 (Ras-related C3 botulinum toxin substrate 1;Signal recognition particle protein)
- mkk-4 (MAP kinase kinase mkk-4)
- mlk-1 (Mitogen-activated protein kinase kinase kinase mlk-1)
- msh-2 (DNA mismatch repair proteins mutS family domain-containing protein)
- nipi-3 (Protein nipi-3)
- nmy-2 (Myosin-11)
- nsy-1 (Mitogen-activated protein kinase kinase kinase nsy-1;mitogen-activated protein kinase kinase kinase)
- num-1 (Numb-related protein 1;PID domain-containing protein)
- old-1 (Tyrosine-protein kinase receptor old-1)
- old-2 (receptor protein-tyrosine kinase)
- par-2 (RING-type domain-containing protein)
- par-6 (Partitioning defective protein 6)
- pmk-3 (Mitogen-activated protein kinase pmk-3;mitogen-activated protein kinase)
- pop-1 (Protein pop-1)
- pptr-1 (Serine/threonine-protein phosphatase 2A regulatory subunit pptr-1)
- R09D1.12 (Protein kinase domain-containing protein)
- R09D1.13 (Protein kinase domain-containing protein)
- rack-1 (Small ribosomal subunit protein RACK1)
- rho-1 (Ras-like GTP-binding protein rhoA)
- rpm-1 (E3 ubiquitin-protein ligase rpm-1)
- rpn-2 (26S proteasome non-ATPase regulatory subunit 1)
- scd-2 (ALK tyrosine kinase receptor homolog scd-2)
- sek-1 (Dual specificity mitogen-activated protein kinase kinase sek-1)
- sel-10 (F-box/WD repeat-containing protein sel-10)
- shc-1 (SHC-transforming protein homolog 1)
- spd-2 (Spindle-defective protein 2)
- sqst-1 (ZZ-type domain-containing protein)
- sqst-2 (ZZ-type domain-containing protein)
- sqst-3 (ZZ-type domain-containing protein)
- sqst-4 (ZZ-type domain-containing protein)
- sqst-5 (ZZ-type domain-containing protein)
- strd-1 (STE20-related kinase adapter protein strd-1)
- svh-2 (Tyrosine-protein kinase receptor svh-2)
- T12C9.7 (CYCLIN domain-containing protein;Cyclin-like domain-containing protein)
- tap-1 (TGF-beta-activated kinase 1 and MAP3K7-binding protein 1)
- tir-1 (ADP-ribosyl cyclase/cyclic ADP-ribose hydrolase;NAD(+) hydrolase tir-1;Sterile alpha and TIR motif-containing protein 1)
- tpa-1 (Protein kinase C-like 1)
- tpxl-1 (TPX2 domain-containing protein)
- unc-14 (RUN domain-containing protein)
- unc-15 (Paramyosin)
- unc-16 (JNK-interacting protein)
- unc-22 (Twitchin;non-specific serine/threonine protein kinase)
- unc-5 (Netrin receptor unc-5)
- vab-1 (Ephrin receptor 1)
- ver-1 (Protein ver-1)
- ver-3 (Tyrosine-protein kinase receptor ver-3)
- ver-4 (Tyrosine-protein kinase receptor ver-4)
- vhp-1 (Tyrosine-protein phosphatase vhp-1;protein-tyrosine-phosphatase)
- W03A5.1 (Protein kinase domain-containing protein)
- W04G5.10 (receptor protein-tyrosine kinase)
- W05G11.2 (pseudo)
- wrm-1 (Armadillo repeat-containing protein wrm-1)
- Y50D4B.6 (receptor protein-tyrosine kinase)
- Y57G11C.22 (PRKCA-binding protein)
- Y71G12B.27 (Cyclin-dependent kinases regulatory subunit)
- Y71H2AM.12 (Ras-related protein Rab-18)
- yap-1 (Yes-associated protein homolog 1)
- zen-4 (Kinesin-like protein)
